Gene signatures from one study
Organism: Homo sapiens
Source: MSigDB 2026.2.Hs, chemical and genetic perturbations
Publication: Schleich K et al., PMID 32686676
Datasets: GSE134753

SUVARness is a senescence-associated transcriptional signature derived from genes upregulated during therapy-induced senescence (TIS) in the Eµ-myc mouse lymphoma model. The signature was designed to represent the transcriptional opposite of senescence impairment caused by loss of the H3K9 methyltransferase Suv39h1, a key regulator of H3K9me3-dependent senescence. TIS-upregulated genes were initially identified from three independent mouse lymphomas (4146, 4936, and 5043), each profiled under native, 5-day adriamycin (ADR)-induced senescence, and ADR plus 4-hydroxytamoxifen (4-OHT) conditions (9 expression profiles in total). This TIS-upregulated gene set was subsequently evaluated by Gene Set Enrichment Analysis (GSEA) across mouse and human lymphoma datasets. The final core SUVARness signature consists of the 22 genes shared among the leading-edge subsets from these GSEA analyses, representing a conserved, proliferation-independent H3K9me3-mediated senescence program. Mouse genes were mapped to their human orthologs to generate a humanized signature that predicts favorable progression-free and overall survival in patients with diffuse large B-cell lymphoma (DLBCL).

SUVARNESS_H3K9ME3_MEDIATED_SENESCENCE
Genes up-regulated H3K9me3 mediated senescence in mouse. Source: Supplementary Table 1 Core SUVARness signature genes in mice and men. Study organism: Mus musculus.
22 genes: FSTL1, FAM114A1, CDH2, WLS, SNX7, CTSC, PRRX1, MMP9, SGPL1, ITGAM, PLPP3, CD274, GPX8, GAS1, FKBP9, FKBP10, SDC2, F2R, NCKAP1, XAF1, SGK1, CD38
